GO term: flavin-dependent sulfhydryl oxidase activity
Species: Candida albicans SC5314
Database: Gene Ontology annotations
Description: Catalysis of the reaction: [protein]-dithiol + O2 = [protein]-disulfide + H2O2 using FAD as a cofactor, leading to formation of disulfide bridges in proteins.
Identifier: GO:0016971
Synonyms: flavin-linked sulfhydryl oxidase activity
Parent terms: is a protein-disulfide reductase activity; is a thiol oxidase activity
Aspect: molecular function
Evidence codes: IBA biological aspect of ancestor

Genes annotated directly (2):
- CAALFM_C701720WA (flavin-linked sulfhydryl oxidase): enables, IBA
- ERV1 (flavin-linked sulfhydryl oxidase): enables, IBA
